Organism: Homo sapiens
Source: Harmonizome dataset CCLE Cell Line Gene Expression Profiles
Set type: cell line
Association: gene-cell line associations by differential expression of gene across cell lines
Measurement: gene expression by microarray

High expression (511):
LRTM3, NAAA, MTERF4, COA3, CIRBP-AS1, KRABD2, NEURL4, AFDN-DT, PSMD11, STAG3L4, LOC100631378, ABHD13, C5orf34, NPHS1, WDFY3-AS2, CHGA, LRRC43, STX1A, LRAT, POU6F2, SNRPD1, F10, RCAN3, ESCO1, SRP68,
IHH, LOC100128288, ITGAE, SMARCA4, MLX, CCDC150, HOXA1, MYO19, PPP3R2, KIRREL2, NDN, RFX6, ANXA13, CNGA3, VWA5B2, GLRA3, CDK5R2, UNC13B, ATP6V0A1, STK16, SC5D, GRID2, GRIN3A, GPS1, CHM,
SCG2, LOC728613, HEPACAM2, FNDC5, ARHGAP5-AS1, MRPS30, COG2, CSNK1D, MLXIPL, GGA3, CFAP276, IBSP, NSF, PLPPR1, SAT2, HMGN3, MED31, RPL10L, ROCK1, UNK, C6orf120, SEPTIN7P2, TMEM60, RABEP1, H2BC12,
FSD1L, LIN7A, LINC00526, DHRS7, LINC01587, TMEM256, SLC29A4, FAM135B, FAM181B, ENOPH1, MIF4GD, LNP1, NUDT16, GC, PRLHR, RASSF6, GUCA2B, DNAJC3-DT, RPA1, RANBP3, LOC100506974, MAPK1, F7, SLC7A2, PHF14,
ZNF8, LINC00261, STRA13, AMER3, UBE2F, TMEM51-AS1, TKTL1, LHX8, PPP1R10, FFAR2, ENY2, MTNAP1, ADORA2A, HTATSF1P2, MIS12, DCDC1, TMEM176B, TMEM176A, TSIX, DRC7, STUM, SYNRG, PIGP, SVOP, NDUFS6,
CFAP95, A1CF, WFDC10A, CDH12, ZBED8, HELQ, ADAT3, VPS25, ABCB6, NMT1, ZNF77, MED11, FLJ39080, UBB, MTERF2, TTC17, SEMA6A, SLC35B3, SNHG14, GALNT13, MORC1, MMUT, NAGLU, XCL1, C17orf100,
USO1, THAP6, GALK1, LOC100506851, TEKT3, RPL13P5, RAD1, MRPL45, H1-2, FBXO36, SCGN, TMEM70, GPS2, PIMREG, KCNH6, SCFD1, FOXJ1, GPRC5C, LIG4, PAXBP1-AS1, TMEM198, SAP30BP, OSBPL6, AHSP, GET1,
NNT, RPAIN, SCG3, MORN5, ABHD3, PDE4C, SERPINI1, MCOLN1, CTNS, PSMD1, H2BC6, CRYBA2, LSS, BRPF3, FOXA2, CMTM8, GABRR1, LOC730101, IL13RA1, IFT70B, HCN1, SLCO1A2, COLCA1, HECTD1, OR2B6,
CENPBD1P, APOH, KDM6A, RMC1, PSMA2, OGDH, AOC3, EXOC3-AS1, PYY, GGNBP2, SCRN3, SCAMP5, ANKFY1, KLHL8, RNF157, METTL16, TMEM267, MCM3AP-AS1, HES6, KLB, GCA, USP38, ZNF280B, DDX52, GCLC,
ARMC8, TRAV36DV7, H2BC7, DERL2, AGXT, TMEM203, NEUROD1, ZNF440, DONSON, RIMKLA, DNAJC28, ANGPTL3, PWAR5, MTX2, GCG, COCH, COG1, PASK, NDUFA11, ZNF558, MSH4, VPS50, PSMB1, HCG4B, SOCS7,
AQP10, GK2, PCNT, NUP85, RTL5, PTPDC1, WRAP53, SPAG5-AS1, NKX2-2, EEF1E1, CDK12, WAC, PHOSPHO2, TSEN54, ALB, SERPINA10, PKIB, ACAT2, MRPL38, ACVR1C, POU2AF2, NPFFR2, KCTD2, NDUFS1, HTR1D,
VSTM2L, EXOC7, H2BC10, PLCXD3, COASY, TMEM94, CCDC127, DEFA6, H4C8, PCDHAC1, KIF19, TTC5, TLE5, SPO11, BRIX1, MGC12916, H2AZ1, INPP5K, ZNHIT3, ZC3HAV1L, NFASC, PPM1F, UNC80, MRPL57, BACE1,
ALDH1A1, PSMB3, ARF2P, RGS2, MEP1A, ADCY1, PSMD3, NEU1, GPATCH8, FGFR4, EPCIP-AS1, HMGCS1, CALCR, CHD6, COX7B2, TAL2, ZNF594, PNMT, DOCK8-AS1, KCNK9, CACNA1G, MMP26, MED1, HPCA, RNASE4,
BANP, ANO5, DBIL5P, POLR2K, TIGD5, SLC25A11, ZNF554, H4C5, LRRC10B, SMOC1, XIST, PRORP, DVL2, REEP1, FBXO43, RALGAPA1, SUPT3H, CLDN15, LINC00574, TRPM3, PGP, PHPT1, MIR7-3HG, KLHL22, HIC2,
UGDH, CDH18, SDAD1, ACE, QSOX2, BPHL, RAB3C, C19orf44, ATG9A, TRIM9, SENP3, NUP210P1, ARF5, PTPRN, PIP4K2B, PIGH, RNF148, SKAP2, RNF167, PRDM5, HSPA1L, RNF32-DT, CALY, LINC00242, TAF11,
PPP1R3F, LSAMP-AS1, MIA2, AMBN, NPY, METTL17, ALG2, RPRM, SNAPC5, CGNL1, AOC2, GABARAP, B3GNT1, TERB2, RNF8, SLC9A3-OT1, FGF12, ZCCHC12, ARRB2, ATE1, RASD1, LALBA, SMCO4, NDUFA6, PHAF1,
ATG4B, H4C1, INSM2, SHC2, ZNF76, EMC6, PDK4, FOXRED1, FXR2, LHFPL4, FAM184A, SCN3B, NUDT9, H2BC9, MED16, SLC35B1, SYT4, ZNF473CR, GABRB3, RABL6, TMEFF2, LOC100130950, H2AZ2, LINC02145, FOCAD,
DRC5, WIPI2, HLCS, GATA4, NDNF, ALG6, TRIB1, ZNF573, SMYD4, GAREM2, SPAG16, LOC100506725, ZNF23, LOC100507250, MYLIP, TMEM86B, ZNF560, SLC7A14, RHBDD3, PIAS4, LZTR1, TMEM181, AP3D1, HCG18, ZFAND4,
CA5B, CPLX2, KDM5C, BRD2, NSMCE4A, TMEM161A, TTR, DET1, PRCP, TEKT2, NUBPL, SNX13, ASGR1, GOSR1, ICMT-DT, PRR14L, MED25, TMEM74, SYT7, GARIN5A, KCNJ3, LRRC42, THAP7, SWT1, MRM3,
ANG, OPRK1, STBD1, ZDHHC19, NIPBL, FIZ1, STARD3, KCNB2, FGF14, BMPR1B, AKR1B10, GABRB1, MICOS10, PDE11A, DPPA5, GAS2, LINC02210, ELP5, NBEAL1, LINC00470, HIRA, ENPP4, GSTA4, ZNF232, PKHD1L1,
PPP1R7, ASCL1, PLA2G12B, TEFM, TSACC, SLC38A12, OPN1SW, BRSK2, REG1A, PRKAB2, CFAP47

Low expression (305):
DIS3L2 PAN3 TCHP SOX30 GCNT7 HAND1 CHMP6 HLA-DQB2 SLC35F2 OR52A1 ACSM5 EN2 CCL25 PEX11B GIP ESD VAV1 CPB1 ALG9 HYAL6P PTGDR NLRP2 IL2RB VTCN1 CRB2
ZMYND12 DCC TMSB10 ZSWIM2 UCN3 LOC100505782 UBA5 TSR3 USP4 IL9 EOLA2 THBS2 COX15 HBM FAM169BP TPRXL GDI2 NDUFB8 KCTD1 UBE2I KCNK15 RPUSD1 KCNA3 OR2M4 KRTAP4-11
RORC LOC339568 ADK LRCH1 GFI1B AUTS2 PLXNB3 KIF2A ADSS2 ZP4 GPR78 SPTBN1 GABPA CHSY1 HCST CCDC38 CST4 THG1L CLEC4F XIRP1 TRPV5 IER5 CTAGE1 IER2 TMEM277P
KCTD5 GNA14 PSMB10 TK2 VPS4B SPTA1 KCNJ10 ITPRIP ELOB MAT2B KMO STUB1 RBM3 LOC100505920 SLC26A8 C1QB ANKRD28 IL7R NDUFS4 CASP3 MGRN1 PPBPP2 TRANK1 CAMK1G KRTAP9-4
ZDHHC3 MPG MT1G ARHGEF15 CHST1 GJA4 MLKL DNAJC16 SLIT1 CABS1 DUSP7 MFSD2A CLRN1-AS1 TRAF1 ZNF621 ZNF213 ZNF619 BNIP2 IPO11 EPPIN SPTBN5 LINC00862 EIF2S1 CLCN3 ATXN8OS
GHITM FLJ31356 MUC2 OVOL1 LINC00158 CCND2 MIPEP TRAV12-3 MAP4 HCRTR1 GNAI2 DENND2C DIPK2B PABPC4 HEMK1 NAF1 SPATA32 FSCN3 POLR1D KCNJ9 SLC27A1 PGK1 C8orf58 LOC221122 SEC14L2
INKA1 ASB11 COL19A1 CENPH GPR101 MTLN NFATC2 MRPL35 ENDOD1 MAP3K6 COX4I2 CNDP2 DBH PLN NPRL3 APOBEC3C SLC45A3 LOC100507311 COL23A1 NLGN4X ARHGDIG CYP4V2 NIN KRTAP9-9 PNPLA5
LOC339685 CECR3 ZNF655 STIMATE CASP8 ADGRG4 MEX3C CATSPERD LOC100507560 LOC100505564 TEK CRACR2A STX11 GPRC5D RUSF1 CD160 MRPS27 SEC16B CDK7 ILDR1 HEPACAM CEP55 SHFL DKKL1 NAALADL2
OAS3 ASB5 C14orf39 UPF2 KLK12 MTMR6 ABCA4 LOC643923 ARK2N HOATZ CETN1 KLF1 NPVF RAB18 C11orf42 ACKR1 ALDH18A1 PAK5 YIF1B TRIM28 LONRF1 MYOCD FJX1 FOLR1 MAML2
IKBKE PRNT TELO2 CFAP97 HMOX2 SS18 HR ADAM28 KHDRBS2 BTAF1 DGLUCY DRAM1 KDSR RNF145 OXSR1 BMP10 LARP4B MALT1 CARNMT1 CPNE6 ZNF575 TMEM31 AMELY KRTAP4-2 PLEKHA4
RPL23AP32 WDR82 RPGRIP1 TBCD RASA3 HLF ERBIN AGPAT4-IT1 ORAI1 SNX25 BTBD1 PRIMPOL RGS11 ZNF662 SLAMF1 OGT ZNF544 CLSTN1 SGIP1 OR2H1 TEX47 PRNP OGA IMPDH2 MT1X
LY6E FSCN1 ESR1 LOC100506790 DNASE2 ATRN GTPBP1 UQCC4 IL17RC PTPRJ HES5 DHX32 SIAH3 KRTAP9-3 NHLH1 CTF1 KRTAP3-1 TPI1 DDO MIRLET7BHG EFHC2 ZFP42 ADAMTS17 SPATS1 CELA3B
FKSG29 CASQ1 UBA3 NOX3 TEKT1

Set: NCIH2066
disease: small cell lung cancer; adenocar- cinoma; squamous cell carcinoma (Cell Line Ontology, CLO_0008044)
